Organism: Homo sapiens
Source: Harmonizome dataset GO Biological Process Annotations 2025
Set type: biological process
Association: gene-biological process associations from curated gene annotations
Measurement: association by literature curation

Genes (8):
FYN, IGF1R, INSR, ITGA3, MTMR2, PICK1, PRNP, TREM2

Gene set: dendritic spine maintenance
The organization process that preserves a dendritic spine in a stable functional or structural state. A dendritic spine is a specialized protrusion from a neuronal dendrite and is involved in synaptic transmission. (Gene Ontology, GO_0097062)
Link: http://amigo.geneontology.org/amigo/term/GO:0097062
